Compounds and their targets, Probes & Drugs
Organism: Homo sapiens

WAY-621917: FFAR1 (cellular pActivity 4.91)
Ricinoleic Acid: FFAR1 (cellular pActivity 4.94); FFAR4 (cellular pActivity 5.88)
PD133200: FFAR1 (cellular pActivity 5.05); GPR84 (cellular pActivity 4.94)
PD218258: FFAR1 (cellular pActivity 5.34)
PD218413: FFAR1 (cellular pActivity 5.52)
PD218010: FFAR1 (cellular pActivity 5.58)
PD218024: FFAR1 (cellular pActivity 5.59)
PD218053: FFAR1 (cellular pActivity 5.62)
PD218005: FFAR1 (cellular pActivity 5.8)
PD218118: FFAR1 (cellular pActivity 5.92)
PD218006: FFAR1 (cellular pActivity 5.95)
PD218431: FFAR1 (cellular pActivity 5.96)
BENZYLOXYPHENYLPROPANOIC ACID: FFAR1 (cellular pActivity 6.26); FFAR4 (cellular pActivity 4.93)
PD218132: FFAR1 (cellular pActivity 6.27)
PD218250: FFAR1 (cellular pActivity 6.3)
ASP-4178: FFAR1 (cellular pActivity 6.42)
PD218055: FFAR1 (cellular pActivity 6.52)
EF-13: FFAR1 (cellular pActivity 6.62)
PD242924: FFAR1 (cellular pActivity 6.68)
PD218157: FFAR1 (cellular pActivity 6.8)
AM-1638: FFAR1 (cellular pActivity 6.82)
AM-6226: FFAR1 (cellular pActivity 6.92)
GPR40 agonist 6: FFAR1 (cellular pActivity 7.24)
TUG-499: FFAR1 (cellular pActivity 7.39)
FAA1 agonist-1: FFAR1 (cellular pActivity 7.54)
PD155962: FFAR1 (cellular pActivity 7.7)
PD154864: FFAR1 (cellular pActivity 7.77)
PD128334: FFAR1 (cellular pActivity 7.8)
LY2922470: FFAR1 (cellular pActivity 7.86)
PD128484: FFAR1 (cellular pActivity 7.9)
PD127869: FFAR1 (cellular pActivity 8.03)
PD129694: FFAR1 (cellular pActivity 8.06)
MK-8666: FFAR1 (cellular pActivity 8.25)
AZ 1729: FFAR2
Tiglic acid: FFAR2 (agonist)
propanoic acid: FFAR2 (agonist; biochemical pActivity 4.9); FFAR3 (agonist; biochemical pActivity 5.7; cellular pActivity 4.93)
CPTB: FFAR2 (agonist; biochemical pActivity 6.15; cellular pActivity 6.16)
(S)-4-CMTB: FFAR2 (agonist; biochemical pActivity 6.4; cellular pActivity 6.3)
TUG-1375: FFAR2 (agonist; biochemical pActivity 6.69)
PMID23589301C1: FFAR2 (agonist; biochemical pActivity 7.1)
